mast cell line
Homo sapiens, Harmonizome dataset TISSUES Text-mining Tissue Protein Expression Evidence Scores

Set type: tissue
Association: protein-tissue associations from automated text-mining of biomedical literature
Measurement: association by text-mining

Genes (412):
CD34, KITLG, IL3, SYK, LYN, FCER1A, DYNC1I2, CSF2, CMA1, LAT, TNF, GAB2, IL4, CPA3, FYN, HDC, LCP2, KIT, DDX42, PLA2G4A, IL9, MRGPRX2, ALOX5, TPSAB1, AKT1,
IL6, CD33, LAT2, FCER1G, PTGS2, MRGPRX1, RASGRP4, SRC, PIGA, EPO, C3AR1, PROM1, RIPK2, JUN, VAV1, STAT6, PLCG1, PTPN11, GPR156, FLT3, SRGN, FN1, CD38, TSLP, ELP6,
C5AR1, IL1B, GSPT1, ITGA5, GATA2, BTK, RGMA, DAZAP2, CXCL12, TLR2, LTB4R2, CD7, THPO, CD19, HRH4, IL33R, MAPK8, CCL3, FCGR2B, CD4, TLR4, UNC13D, SYT2, CCL2, ABL1,
TRAF3IP3, CARD17P, ICAM1, HECW2, EFHD2, PTGDS, EPOR, PLSCR1, IL2, AURKA, CTSG, FUT4, BCL2L1, ITGAM, JAK2, FGF2, TGFB1, THY1, STX4, IFNA1, CXCL8, TET2, MPL, PSMD1, CD59,
VAMP8, SPG7, MAPK14, PIK3R6, ANXA5, CSF3R, RASSF9, STAT3, CD44, NDST2, CD63, TAC1, TPSD1, TIMM10, NFKBIA, IL13, OSBPL9, SPHK1, C19orf48P, PTPN3, CBL, CD300LF, SHMT2, CD96, SPN,
KLF1, CD86, PTGS1, RHBDD1, TSPO, TYROBP, PRTN3, CD83, PLA2G2A, PRG3, GGACT, CCL17, CCL4, NGF, TPH1, SLA, PTPRD, SPI1, PTPN12, VEGFA, PLA2G1B, TP53I3, MITF, MAPK8IP2, FANCE,
CD9, CCR1, FER, ACP3, DOK1, RAB27A, MAPK3, NCAM1, MBTPS1, CDH5, ALB, CCR3, RAC3, RAC1, TEK, TNFSF10, TUBB4B, VWF, USHBP1, CASP3, RAB26, MXI1, HBA1, RAB27B, WIPF1,
TBCB, CERK, CLNK, HBA2, RAB37, RELA, CXCL10, SRSF7, UNC13C, MYD88, PAXBP1, ALPG, PSMC6, ALPL, ALPP, CXCR4, CLEC11A, IL10, CADM1, LILRA6, DDIT3, ITGAL, CD40, NOS3, PI3,
GRB2, BTG1, CDH12, TRPV2, IL16, ACTB, INPP5D, PLCG2, CCR5, SNAP23, CPQ, UNC13B, GPLD1, ELANE, CCR2, PTPN6, IFRD1, ACTG1, F2RL1, KDR, SLC17A5, SAMSN1, PLCL1, TRPM7, CASP8,
ABCB1, MCC, PNMA6A, SAA1, PDCD11, ITGA3, IFNL1, CLCN3, CCND2, CD5, CXCR1, DHX15, SEBOX, B3GAT1, IL4R, VCAM1, CHST15, C5AR2, GFI1, CSF3, INPP5A, DUSP9, ITK, CPA4, GATA1,
PLA2G6, CXCR2, STAT5A, FGF12, NDRG1, ITGA4, PLD2, RARS1, IL31, BAX, NGFR, LGSN, TNFRSF17, LY96, ITGB3, ETV1, WT1, PI4KB, CAPN8, FES, TRPM4, GZMB, DUSP2, PLA2G10, HCK,
PRAME, CTSC, DAPP1, CYP4F22, CCL13, INPPL1, PIK3CD, IGLV9-49, CCND3, MLKL, ABCC1, CCL5, FIP1L1, MMP2, TAX1BP1, CD80, TP53, RAB28, HRH1, FANCA, ANXA1, TNFSF8, ADORA3, TFRC, KCNN4,
SPHK2, RAC2, PGF, MMP9, STAT1, CROCC, PRG2, RAB3D, BRD7, RASGRP1, VAMP3, FLT1, PDE7B, KLRG1, SDC1, ARHGEF2, S1PR2, SLC24A3, TIGIT, NME1-NME2, FCGR1A, FAT2, FASLG, TEC, FOS,
BCL2L11, PAK1, CALCR, PTPN9, CCL1, VAPA, CYSLTR2, FANCF, SYT3, PPARG, PTPRE, OSM, CAMP, NOTCH2NLA, NSF, NOTCH2, IFNE, SKAP1, ZBTB48, TPSG1, SIGLEC14, ENPP3, HRH2, CXCL5, C4A,
CNR1, PROCR, SIRPA, ADCY2, GYPC, SP6, ICAM3, NOD2, MECP2, CTRL, DDC, LTA, C3, CEBPZ, CBR3, ITGA2B, PAG1, WASH7P, HSF1, CDKN2B, WASHC1, PCDH1, ZC3H12A, FCGR3A, GCH1,
CHST11, BCR, WASH6P, E2F6, POLM, SPRED1, DLK1, TUBB2A, SALL4, TNFSF11, NPM1, HOXD9, MAN2C1, PTPA, ITGB8, SELP, ATG3, ITGB6, STXBP2, PIAS4, TAGLN2, PTGIS, PCLAF, CDH2, MN1,
EIF2AK2, SPRY1, ITGB7, NFAT5, BLM, GATA4, TRAF6, PF4, GYPE, NR0B2, IGHV4-34, TRIM27
